Structure: median raphe nucleus
Species: Mus musculus
Database: Alliance of Genome Resources curated wild-type expression
Identifier: EMAPA:35551
Parent terms: is a raphe nucleus; part of pontine reticular formation
Aspect: anatomical structure

Genes expressed here (14):
- C1ql1 (complement component 1, q subcomponent-like 1): (TS28, RNA in situ) PMID:20525073
- Ahi1 (Abelson helper integration site 1): (TS28, immunohistochemistry) PMID:18785627
- Dmrtb1 (DMRT-like family B with proline-rich C-terminal, 1): (TS28, RNA in situ) PMID:41630050
- Adam11 (a disintegrin and metallopeptidase domain 11): (TS28, RNA in situ) PMID:12088751
- Trerf1 (transcriptional regulating factor 1): (TS28, RNA in situ) PMID:12556907
- Clu (clusterin): (TS28, RNA in situ) PMID:18620027
- Bsg (basigin): (TS28, RNA in situ) PMID:9572580
- Cygb (cytoglobin): (TS28, RNA in situ) PMID:16899760
- Scg5 (secretogranin V): (TS28, RNA in situ) PMID:7824189
- Cbln1 (cerebellin 1 precursor protein): (TS28, RNA in situ) PMID:16930405
- Cited1 (Cbp/p300-interacting transactivator with Glu/Asp-rich carboxy-terminal domain 1): (TS27, RNA in situ) PMID:17047318; (TS28, RNA in situ) PMID:17047318
- Fos (Fos proto-oncogene, AP-1 transcription factor subunit): (TS27, immunohistochemistry) PMID:33504846
- Nos1 (nitric oxide synthase 1, neuronal): (TS27, immunohistochemistry) PMID:22262671
- Cbln2 (cerebellin 2 precursor protein): (TS28, RNA in situ) PMID:16930405
